# PMC10165318-MCO2-4-e258-s001.docx-0-Up PRP3-KD Vs PRP3-wt

Organism: Homo sapiens
Source: Enrichr library Rummagene signatures
Set type: gene sets mined from supplementary tables of open-access papers
Resource: https://rummagene.com/

Labelled up (31):
- RANBP2 (RAN binding protein 2)
- MATN1 (matrilin 1)
- POLD3 (DNA polymerase delta 3, accessory subunit)
- RHBDL3 (rhomboid like 3)
- CPM (carboxypeptidase M)
- MAP1A (microtubule associated protein 1A)
- SULT1A2 (sulfotransferase family 1A member 2)
- GTF2IRD2B (GTF2I repeat domain containing 2B)
- PRPF40A (pre-mRNA processing factor 40A)
- SLX1B (structure-specific endonuclease subunit SLX1B)
- GRPR (gastrin releasing peptide receptor)
- JAKMIP1 (janus kinase and microtubule interacting protein 1)
- GTF2IRD2 (GTF2I repeat domain containing 2)
- SULT1A3 (sulfotransferase family 1A member 3)
- LAMC3 (laminin subunit gamma 3)
- OR51B4 (olfactory receptor family 51 subfamily B member 4)
- GTPBP6 (GTP binding protein 6)
- SGK2 (serum/glucocorticoid regulated kinase 2)
- BCAS2 (BCAS2 pre-mRNA processing factor)
- CASKIN1 (CASK interacting protein 1)
- SALL2 (spalt like transcription factor 2)
- FLT1 (fms related receptor tyrosine kinase 1)
- IL7R (interleukin 7 receptor)
- TCERG1 (transcription elongation regulator 1)
- SULT1A1 (sulfotransferase family 1A member 1)
- CYP19A1 (cytochrome P450 family 19 subfamily A member 1)
- RBM22 (RNA binding motif protein 22)
- CCDC12 (coiled-coil domain containing 12)
- SULT1A4 (sulfotransferase family 1A member 4)
- SLX1A (structure-specific endonuclease subunit SLX1A)
- MROH7 (maestro heat like repeat family member 7)

Study: PMC10165318
